GO term: myosin binding
Species: Dictyostelium discoideum
Database: Gene Ontology annotations
Description: Binding to a myosin; myosins are any of a superfamily of molecular motor proteins that bind to actin and use the energy of ATP hydrolysis to generate force and movement along actin filaments.
Identifier: GO:0017022
Parent terms: is a cytoskeletal protein binding
Child terms with annotated genes: myosin I binding (8); myosin light chain binding (3); myosin heavy chain binding (8); myosin II binding (8)
Aspect: molecular function
Evidence codes: IDA direct assay; IEA electronic annotation; ISS sequence or structural similarity

Genes annotated directly (19):
- act11 (hypothetical protein): enables, IDA PMID:1057168
- act16 (hypothetical protein): enables, IDA PMID:1057168
- act21 (hypothetical protein): enables, IDA PMID:1057168
- act8 (hypothetical protein): enables, IDA PMID:1057168
- act20 (hypothetical protein): enables, IDA PMID:1057168
- act2 (hypothetical protein): enables, IDA PMID:1057168
- act1 (hypothetical protein): enables, IDA PMID:1057168
- act12 (hypothetical protein): enables, IDA PMID:1057168
- act7 (hypothetical protein): enables, IDA PMID:1057168
- act14 (hypothetical protein): enables, IDA PMID:1057168
- act9 (hypothetical protein): enables, IDA PMID:1057168
- act6 (hypothetical protein): enables, IDA PMID:1057168
- act19 (hypothetical protein): enables, IDA PMID:1057168
- act10 (hypothetical protein): enables, IDA PMID:1057168
- DDB_G0276555 (hypothetical protein): enables, IEA
- act15 (hypothetical protein): enables, IDA PMID:1057168
- act13 (hypothetical protein): enables, IDA PMID:1057168
- act4 (hypothetical protein): enables, IDA PMID:1057168
- act5 (hypothetical protein): enables, IDA PMID:1057168

Genes annotated directly: enables, ISS (11):
- act17 (hypothetical protein)
- act18 (hypothetical protein)
- act22 (hypothetical protein)
- act23 (hypothetical protein)
- act24 (hypothetical protein)
- act25 (hypothetical protein)
- act26 (hypothetical protein)
- act27 (hypothetical protein)
- act28 (poly P kinase component)
- act29 (hypothetical protein)
- act3 (hypothetical protein)

Further genes annotated to more specific terms (22):
fttB, myoB, mlcB, carmil, pakA, DDB_G0289563, mlcR, abpE-1, proA, calA, mlcD, mhkA, mlcE, gefQ, elmoA, mhkC, abpE-2, mhkB, myoC, proB, DDB_G0289909, myoD
